Set: Ovary OVCAR-3 BTO:0000812 OVCAR3 NCI60
Species: Homo sapiens
Database: Enrichr library ProteomicsDB 2020
Set type: proteins with high abundance in a cell line or tissue by mass spectrometry
Resource: https://www.proteomicsdb.org/

Genes (207):
ACTN4 ADAT1 AHDC1 AIF1L AMOTL2 ANKRD35 ANKRD50 ANXA9 ARF4 ARHGAP29 ARHGAP31 ARHGAP39 ARHGEF17 ASS1 BARD1 BCOR BRMS1L C2orf76 CA2 CASZ1 CBLB CBX1 CCNL2 CDK4 CDK5RAP2
CDR2L CEBPB CINP CKS1B CLK2 CLNS1A CREG1 CRIP1 CRIP2 CRIPT CROCC CSPP1 CUL7 CYTH3 DDAH1 DDX39B DFFA DHFR DPCD DTD2 DVL3 EFHD1 EMSY ENAH ENO1
ENO3 EPC1 EPN2 EPS8L1 EVI5 EZR FAAP100 FBL FBLIM1 FBLL1 FBXW9 FCER1G FCHO2 FNBP1L GART GATAD1 GDA GLRX3 GNPDA1 GPS2 GTF2IRD1 HDAC7 HELB HNRNPA3 ID1
IFT20 IFT57 IRS2 ITGB8 IVNS1ABP KBTBD4 KCTD15 KDM6A KIF13A KIF1B KIFC3 KRT4 LAMA5 LARP6 LBH LENG1 LMCD1 LMTK2 LYST LZTFL1 MANSC1 MAP3K6 MAPT MDK MED29
METTL2A MOCS3 MPLKIP MPRIP MTCL2 NAB1 NAP1L5 NCAPH2 NDEL1 NEDD8 NFIB NUDT12 NUTF2 OPHN1 PARK7 PDYN PGD PGS1 PHF12 PLD3 PLXNA2 POLI POLR2I POMP PPA1
PPP1R13B PPP1R14C PRKCI PSMA2 PSMC4 PUS7L RAB11FIP4 RALGPS2 RAP1GAP RBM38 RERE REST RGCC RGL2 RHPN2 RPL10 RPL18 RPL32 RPL4 RPS12 RPS4X RPS7 RSF1 RUVBL1 RUVBL2
S100A1 SAMD4B SH3RF1 SHMT1 SHROOM2 SIK2 SKP2 SNRPE SNX14 SPA17 SREBF2 STARD13 STYX SUMO3 SUPT4H1 SUPT5H SYNPO TANC1 TBX3 TENM3 TIMP3 TINAGL1 TK1 TNRC18 TNRC6C
TPCN1 TPRG1L TRERF1 TRIM44 TSEN34 TTC21B TTC39B TWF1 TWF2 TWSG1 TXNL1 UBE2N UBQLN4 UBTD2 UBXN2A UCHL1 UCKL1 UMPS USP40 VCP VPS37A WDR20 WDR89 WRAP73 WWC2
WWTR1 YWHAQ ZBTB2 ZBTB25 ZHX2 ZMYM1 ZNF511
